multi-multicellular organism process
Xenopus tropicalis, Gene Ontology annotations

A multicellular organism process which involves another multicellular organism of the same or different species.

Identifier: GO:0044706
Parent terms: is a multicellular organismal process
Child terms with annotated genes: parturition (1)
Aspect: biological process
Evidence codes: IEA electronic annotation

Genes annotated directly (1):
- serpine2 (serpin peptidase inhibitor, clade E (nexin, plasminogen activator inhibitor type 1), member 2): acts upstream of or within, IEA

Further genes annotated to more specific terms (1):
- oxtr (oxytocin receptor)
